NEDD9 (Homo sapiens): relations recorded in curated interaction databases

NEDD9 interacts with ABL1 (BioGRID/HPRD) [PMID 8668148, 8879209]; ACTMAP (IntAct/BioGRID) [PMID 32296183]; ANKS1A (BioGRID) [PMID 32296183]; APP (BioGRID) [PMID 21832049]; AURKA (BIND/BioGRID) [PMID 16184168, 23539442]; AXIN2 (IntAct) [PMID 16815967]; BANP (IntAct/BioGRID) [PMID 21516116, 25416956, 31515488, 32296183]; BCAR1 (BioGRID/HPRD) [PMID 9020138, 10502414, 33961781]; BCAR3 (IntAct/BioGRID/HPRD) [PMID 12517963, 25416956, 28514442, 33961781]; BICD2 (IntAct) [PMID 20360068]; BORA (IntAct) [PMID 20360068]; CARNMT1 (BioGRID) [PMID 33961781]; CDC42EP2 (IntAct/BioGRID) [PMID 32296183]; CDH1 (HPRD) [PMID 15144564]; CEP97 (IntAct) [PMID 20360068]; CHAT (HPRD) [PMID 10692442]; CRK (BioGRID/HPRD) [PMID 8879209, 9295052, 9497377]; CRKL (BioGRID/HPRD) [PMID 9020138, 9162067, 9498705, 9820532]; CSPG4 (IntAct) [PMID 22984505]; CTTN (BioGRID) [PMID 24574519]; DIMT1 (HPRD) [PMID 9584194]; DMRTB1 (IntAct/BioGRID) [PMID 21516116]; DOCK3 (IntAct) [PMID 18984162]; DOCK9 (IntAct/BioGRID) [PMID 23414517]; DPPA4 (IntAct/BioGRID) [PMID 32296183].
NEDD9 interacts with EEIG1 (IntAct/BioGRID) [PMID 32296183]; ELSPBP1 (HPRD) [PMID 10502414]; ERCC6L (IntAct) [PMID 20360068]; EXOSC8 (IntAct/BioGRID) [PMID 32296183]; FAM168B (IntAct/BioGRID) [PMID 32296183]; FOSB (IntAct/BioGRID) [PMID 32296183]; FYN (BioGRID/HPRD) [PMID 9360983]; FZR1 (BIND/BioGRID) [PMID 15144564, 23539442]; HAUS1 (IntAct) [PMID 20360068]; HAUS5 (IntAct) [PMID 20360068]; HAUS8 (IntAct) [PMID 20360068]; HOXA1 (IntAct/BioGRID) [PMID 32296183]; ID2 (BioGRID/HPRD) [PMID 10502414]; INCA1 (IntAct/BioGRID) [PMID 32296183]; ITCH (IntAct/BioGRID/HPRD) [PMID 15051726]; ITGB3 (BioGRID) [PMID 35599981]; KIF24 (IntAct) [PMID 20360068]; KLHL18 (IntAct/BioGRID) [PMID 28514442]; KLHL20 (BioGRID) [PMID 32296183]; KNSTRN (IntAct) [PMID 20360068]; KRT32 (IntAct/BioGRID) [PMID 32296183]; LCK (BioGRID/HPRD) [PMID 8879209]; LHX8 (IntAct/BioGRID) [PMID 32296183]; LYN (BioGRID/HPRD) [PMID 9020138]; MED19 (IntAct/BioGRID) [PMID 32296183].
NEDD9 interacts with MICAL1 (BioGRID/HPRD) [PMID 11827972]; MYH9 (BioGRID) [PMID 30267961]; NAB2 (IntAct/BioGRID) [PMID 21516116, 25416956, 32296183]; NBPF19 (BioGRID) [PMID 32296183]; NCK1 (BioGRID/HPRD) [PMID 8879209, 10808124]; NEK2 (BIND) [PMID 16184168]; NFKBIA (IntAct/BioGRID) [PMID 25416956, 32296183]; NOTCH2NLA (BioGRID) [PMID 32296183]; NOTCH2NLC (IntAct) [PMID 32296183]; NOTCH3 (BioGRID) [PMID 25356737]; NSUN2 (IntAct) [PMID 20360068]; NUP214 (IntAct) [PMID 20360068]; PEX14 (IntAct/BioGRID) [PMID 35044719]; PIK3CA (IntAct/BioGRID) [PMID 18230642, 18624398]; PIK3R3 (IntAct/BioGRID) [PMID 32296183]; PLK1 (IntAct) [PMID 20360068, 22609948]; PRAM1 (IntAct/BioGRID) [PMID 32296183]; PRR20A (BioGRID) [PMID 25416956]; PRR20B (BioGRID) [PMID 25416956]; PRR20C (IntAct/BioGRID) [PMID 25416956]; PRR20D (BioGRID) [PMID 25416956]; PRR20E (BioGRID) [PMID 25416956]; PRRC1 (IntAct) [PMID 20360068]; PTK2 (BioGRID/HPRD) [PMID 8668148]; PTK2B (BioGRID/HPRD) [PMID 9020138].
NEDD9 interacts with PTPN11 (BioGRID/HPRD) [PMID 8879209, 19275884]; PTPN12 (BioGRID/HPRD) [PMID 9748319]; PXN (BioGRID/HPRD) [PMID 10455189]; RAI14 (IntAct) [PMID 20360068]; RANBP2 (IntAct) [PMID 20360068]; RANGAP1 (IntAct) [PMID 20360068]; RAPGEF1 (BioGRID/HPRD) [PMID 9497377, 9498705]; RBPMS (IntAct/BioGRID) [PMID 25416956, 27107012]; REL (IntAct/BioGRID) [PMID 25416956, 30886144]; RFX6 (IntAct/BioGRID) [PMID 25416956, 32296183]; RGPD8 (IntAct) [PMID 20360068]; RHEB (IntAct/BioGRID) [PMID 28514442, 33961781]; SAV1 (IntAct) [PMID 22570112]; SH2D3C (BioGRID/HPRD) [PMID 10692442]; SLX4 (IntAct) [PMID 20360068]; SMAD1 (IntAct/BioGRID/HPRD) [PMID 11118211, 15231748]; SMAD2 (BioGRID/HPRD) [PMID 11118211]; SMAD3 (BIND/IntAct/BioGRID/HPRD) [PMID 11118211, 15051726, 15144564, 22609948]; SMURF2 (BioGRID) [PMID 20825672]; SNAPIN (IntAct/BioGRID) [PMID 23414517]; SPAG5 (IntAct) [PMID 20360068]; SPAG9 (IntAct) [PMID 20360068]; STXBP4 (IntAct) [PMID 20360068]; SUMO1 (IntAct) [PMID 20360068]; TBK1 (IntAct) [PMID 29251827].
NEDD9 interacts with TBX19 (IntAct/BioGRID) [PMID 32296183]; TCF3 (BioGRID/HPRD) [PMID 10502414]; TFCP2 (IntAct/BioGRID) [PMID 21516116]; TINAG (BioGRID) [PMID 33961781]; TOPBP1 (IntAct) [PMID 20360068]; TRAF2 (IntAct/BioGRID) [PMID 32296183]; TRIM23 (IntAct/BioGRID) [PMID 32296183]; TRIM27 (IntAct/BioGRID) [PMID 21516116, 25416956]; TRIOBP (IntAct) [PMID 20360068]; TRIP6 (IntAct/BioGRID/HPRD) [PMID 11782456, 16624523, 25416956]; VIM (BioGRID) [PMID 30267961]; VIRMA (BioGRID) [PMID 29507755]; WDCP (IntAct) [PMID 20360068]; WWOX (IntAct/BioGRID) [PMID 32296183]; ZNF76 (IntAct/BioGRID) [PMID 32296183]; ZYX (BioGRID/HPRD) [PMID 11782456].
NEDD9 is in a complex with ANAPC10 (CORUM) [PMID 15144564]; CDH1 (CORUM) [PMID 15144564]; SMAD3 (CORUM) [PMID 15144564].